ERF4 (AT3G15210) (part 2 of 2)
Arabidopsis thaliana, AGRIS AtRegNet

DAP-seq targets, PMID 27203113, continued:
CBF1, AT4G19900, ATSAC1, AT2G34740, PUB25, EXPA9, LAX1, AT1G53633, SERAT1;1, AT5G22530, FOLT1, HDA7, AT1G04330, AT4G29020, AT5G50450, ADS2, AT4G38710, AT2G11350, KCO5, AT1G01730, PRA7, AFP1, AT3G21300, AT3G48240, STIPL1,
AT1G32190, AT4G12240, RAP2.9, AT2G33250, EXO84B, BGLU47, AGP31, AT2G04190, AT2G33830, AT5G48430, AT3G46080, SAR1, AT5G61490, AT3G21352, ERF-1, AT4G30097, AT4G23870, AP4.3A, DUF7, ARIA, CORI3, AT5G05910, NRPB7, AT1G16500, AT4G32290,
STN8, AGP25, ZF2, AXR3, AT3G53560, HB33, AT5G67510, AT5G23870, CYP38, PAB7, AT5G16235, MIR169b, AT3G01961, AT1G36150, TT5, AT3G11450, AT3G47830, AT3G02760, AT5G38212, LDL1, AT1G66810, BBX26, WRKY68, AT1G27210, TLP8,
RLK902, COPT2, AT2G25605, AT5G57370, HP6, emb1796, PP2C5, NTRA, HCD1, AT1G75230, AT5G65480, CLE14, AT3G13800, AT4G33985, AT2G41870, AT4G24760, AT4G19970, 5PTase14, AT2G37830, AT2G20330, AT1G24350, AT1G20990, MBD8, ADT2, AT1G79620,
AT4G02425, PUP4, CYP81D1, AT1G19560, AT1G11040, AT1G02150, AT3G14390, AT3G50140, AT5G01710, ftsh10, GSL1, AUF1, AT1G60590, BBX10, RPT2a, NIA2, AT2G19660, AT3G62360, AT3G10116, AS2, scpl18, CPNIFS, AT5G65180, KINESIN-13A, AT3G11100,
AT5G58520, AT5G22870, NAGS2, AT1G53785, AT3G04640, AT2G36030, NUDT18, AT3G50590, ATPD, AT1G04360, ABCI7, TRX z, G1, cPT1, PXY, AT3G59300, AT3G05625, PAB8, BBX21, AT3G07700, MYB70, AT5G41940, SULTR1;2, GAE5, SR1,
RH36, AT2G26135, FBA7, AT5G62650, PFN2, NDL2, AT1G74940, SPPL5, DGL, AT1G30760, LBD11, AT4G28290, AT5G10060, AT5G42500, AT3G60780, GIS2, SWEET7, NS1, DEG7, AT1G53620, IND, BAG5, AT1G07400, TTL2, AT3G44160,
AT1G79870, AT2G14910, LHCB4.2, AT5G44540, AT1G75360, SUVR4, QWRF2, AT2G19180, CYP78A6, AT3G57120, ABS2, AT2G37950, SRS6, NAC075, AT2G02680, CP33, HB23, AT3G51290, AT5G18210, AT1G51990, EIN3, AT5G53030, ATMRK1, AT4G30370, AFP2,
AT2G10340, REP, AT5G58490, chr31, AT2G44370, DFL1, AT5G64320, AT5G61495, AT1G68220, AT3G48600, AT2G35430, MAA3, AT5G02480, AT5G67220, AT2G36950, TIC, AT1G68200, AT3G28500, AT5G57890, AT1G12030, AT5G21100, OFP13, NOF1, GATA19, PK1,
AT1G14430, AT1G01990, AT1G17680, PHT1;7, AT5G57510, PDLP1, PAB4, HBT, GH9B8, ABCA4, AT3G19895, AT4G04972, ATPMEPCRB, AT5G01170, PRA1.H, AT1G31310, AT2G48080, AT4G34320, CXE17, AT3G27880, AT1G44960, AT4G09580, NAC004, AT3G04590, CCC1,
GLYI7, AT1G56520, AT5G05090, AT3G49200, AT2G37730, AT1G79210, AT3G33103, PSAT1, AT2G45590, AT2G29810, AT2G45685, AT1G11360, AT3G19680, AT1G52320, LYK5, AT3G18050, CYP96A14P, AT5G66260, AT5G27370, AT3G62950, PEP, AT2G14550, SRO2, NAC102, AHG2,
NRT2.4, AT5G65370, TCP15, TAA1, GH9B18, AT5G19750, AGL80, AT5G22580, NF-YC6, AT4G11040, AT2G35920, SP1L4, NHL25, AT3G09000, PI-4KBETA2, ATL2, BSL1, RDM1, MENG, AT1G73950, AT1G72800, AT4G11211, TRM27, SHN1, AT2G05000,
PYD1, ZFP8, AT3G54130, FAD2, AT4G23610, BAT5, AT1G59710, AT2G24420, AT2G31920, AT4G28260, AT4G21065, AT2G08986, ICK3, OPT4, AT2G19572, AT2G37110, AT3G57100, AT2G01008, ABCB9, AT5G15050, AT3G57500, LPA3, AT1G25422, SMT2, AT3G10040,
TPS11, AT5G01320, NRAMP1, PTAC9, CRR4, WPP2, ZEU1, AT3G54200, AT2G44410, ABAP1, SYNC3, AT1G49260, AT3G08640, AT1G67340, CIP8, CER7, AT2G15610, AT1G02160, AT1G23050, AT1G21770, AT4G37445, AT1G51540, AT4G17453, SMT3, HUA1,
AT5G01380, DHAR3, RUG3, ABCG25, BLH2, PDLP8, AT1G25472, AT1G20060, AT3G13882, HBP1, AT1G17310, AT5G66580, WAVH2, AT3G51110, AT3G07440, AT4G25730, AT3G07350, AT5G65305, IQD27, AT2G01275, PRA1.E, AT3G45530, GLCAK, ALB4, BGAL10,
NIT4, AT3G01472, AT2G18900, PANC, AT3G46280, AT3G02280, AT3G21290, AT5G10040, PAP23, FAP1, MKK4, CYP81G1, AT1G25510, AT5G58410, AT5G19300, AT2G01920, AT4G08960, RALF23, AT1G50920, AT5G24490, KCS2, MYBC1, AT3G25160, ASG3, ERF38,
TOPII, MGL, AT3G30380, AT1G29730, AT2G30560, AT4G16563, MYB73, AT4G31010, AT5G18780, AT3G14510, AT1G76360, LBD20, AT5G07590, XXT3, AT5G35930, KUF1, AT4G11870, AT5G19120, AT3G17950, DCAF1, GSL09, AT5G08510, AT4G25830, ABCG40, AT1G08210,
AT5G04500, AT4G14301, AT1G74060, DGD1, AT1G64620, COPT1, DCL1, PLP6, AT3G25700, AT1G06980, AT1G79070, OTC, AT2G44390, AT1G73885, AT2G43235, AT5G66840, EIF4B2, AT1G54530, PID, ERL2, AT4G38660, HSF1, EDE1, AT1G71530, AT5G04760,
AT1G49840, AT1G11540, AT5G65660, AT3G62570, AT5G11310, PYL1, CCD8, NHX6, AT5G07670, SPY, AT1G20940, DEAR3, AT1G30820, AT4G01040, AT3G60300, AT4G14226, AT2G36770, AT5G64710, EXPA5, AT1G01310, AT3G49668, ICU2, SUC1, EXL5, AT2G34140,
AT2G27130, BZO2H1, AT3G24860, AT4G29250, TCH3, MPK6, AT1G72030, MTA, BGLU46, AT3G09930, MIF3, AT4G36210, HVA22C, AT4G32460, AT3G29310, ABCC14, AT1G77830, ZIP5, AT3G51190, FZR3, AT5G14730, MYB0, AT4G23540, ESE2, NCED5,
AT1G14470, AT1G69587, XTH8, AT1G19490, CCD7, TT7, AT1G77730, AT5G06050, AT3G25840, AAE14, AT5G09560, AT1G74780, AT1G22680, AT4G17420, AT3G28330, AT1G34580, AT1G64180, ERF6, AT5G52030, SAC3C, AT3G26990, AT4G30450, AT3G47890, IPT4, AT3G48425,
GAE3, AT5G62730, SBT3.3, LCR66, FRS2, AT3G60966, AHL20, AT1G72210, ZAT7, ADT4, AT1G27990, COBL7, AT1G25370, CLT3, AT1G67865, AT1G54550, AT3G24506, AT1G11655, OPS, PSAD-2, AT5G03660, ENODL17, AT3G43520, AT3G21660, SYNC1,
AT2G24580, AOC2, AT4G13710, AT4G06497, AT4G32920, GH9C2, ERS1, AT5G19900, AT4G20830, AT5G04420, GH9B1, AT1G65230, ACD2, SIRB, ARI8, AT5G58540, SERAT2;1, APC8, AT1G05270, AT1G60290, AT4G22490, AT5G24500, SMT1, AT5G53570, AT1G75388,
MAB1, AT3G01516, AT3G60200, AT2G27580, KEG, GUN4, AT5G51770, AT1G55950, AT1G21580, AT5G06280, FIP2, NHL3, AT3G03160, SLP2, AT2G31080, LAX3, EXPA13, PCN, AGP20, GRP2B, AT1G45150, LTPG2, ALE1, AT5G59940, AT3G26775,
CHX16, NAC052, NRAMP3, AT2G32150, SCPL34, AT4G32860, AT4G20250, AT3G10760, AT1G59880, LAC1, AT2G27310, AT2G39980, AT1G24140, AT2G36090, AT2G15580, PRHA, AT5G26960, AT5G65920, AT4G09810, RPL, PUB39, MORF6, AT2G04378, AT4G03150, BGAL16,
AT1G07135, AlaAT1, AT5G20120, HMA5, AT-HSFB2B, AT3G05937, ARA4, AT2G40400, AT5G60030, AT4G16410, AT3G12870, AT2G33847, AT5G49470, AT1G55890, AT4G35940, AT1G02350, AT4G31170, AT3G15680, AT2G17350, AT3G03240, PMD1, AT4G34290, AT3G12440, AT1G21730, AT2G36200,
AT2G16200, AUG7, AT5G20740, IDD12, CYP81F2, OSM34, AT3G58760, MEE32, AT5G61550, AT3G03990, CSLD1, AT1G19620, AT5G27510, RTFL15, AT3G09430, AT3G45540, CYP81F4, AT1G11740, NAC032, AT3G57830, AT5G57770, HAM2, PDCB5, MYC2, AT5G55507,
iqd8, DEG9, AT1G20925, AT2G44798, RanBPM, NAC089, AT2G01410, AT2G15880, AT5G19740, CASP1, AT3G22100, AT3G59470, AT3G07120, AT2G35640, ABF1, ERCC1, AZG1, AT3G61810, AT5G13200, AT1G78410, AT2G21195, AT5G24230, AT3G03890, AT3G04140, AT1G23300,
PPDK, PUX5, AT1G67050, AT4G33380, AT5G08400, DTX35, AT4G16610, AT1G19170, GAUT3, AT5G45700, AT1G53770, AT5G47050, AT1G06240, EIF2, AT1G80850, PFK2, PIN1AT, AT1G11700, AT5G45920, CYP86B1, AT-IE, ELO3, GDPD5, ROH1, NAC2,
LUL4, AT2G35450, RHL2, PnsL2, AT2G31018, PIN6, AT2G06040, AT3G25870, AT5G64430, AT1G33100, AT4G25770, AT2G14600, IMS1, AGP1, AT4G36988, TIP2;2, CIL, AT1G14330, AT2G35260, UTR1, AT4G01110, UGT78D1, AT1G29980, AT2G47360, ZF3,
GSTU13, AT5G17262, UMAMIT2, LTA2, AT4G03565, AT3G61820, YUC1, CTR1, EMB2820, NF-YC7, PRS3, AT1G01980, AT3G05990, LECRKA4.1, AT2G20950, AT3G48490, AT3G03170, AT1G04770, AT5G40660, AT4G14240, AT1G15825, TINY2, CHLM, AT5G03560, PRA1.F1,
AT4G28080, AT2G16510, OVA5, LACS3, AT5G58400, PLDGAMMA2, MAPKKK20, DIN11, AT5G52420, GCR1, WOX12, AGP10, OPT6, AMT1;1, AT2G18670, PSBR, AT1G55930, ERF10, AT3G04160, RAV2, AT4G29905, AT3G02100, AT1G23390, PDC3, AT1G09740,
F8H, CTF18, GAMT1, AT1G78310, AT2G42650, AT3G62200, AT1G14780, AT4G31980, AT1G53635, AT3G07570, AT2G27430, AT4G08580, GATA12, AT3G58110, KDTA, AT3G51510, AT3G46110, PUB29, AT1G76880, AT1G74240, AT3G07540, AT5G60460, PRA1.G2, BRXL4, EPC1,
EXPA11, AT1G70470, RH8, AT3G55020, AT1G33290, HAE, FD1, AT4G25390, AT1G77200, AT1G75600, AT5G47550, PCR1, VFB3, EMB3114, MGT4, AT5G53080, FOLK, DOT1, AT5G49920, AT3G17130, AT2G20110, SDN2, PRA1.B3, ABCG22, MDHAR,
CMPG2, AT3G15110, DEG1, AT2G30960, HDA6, AT3G24250, AT2G43770, AT1G27690, APY1, ENODL19, AT4G04340, AT5G17760, AT1G12250, PFA-DSP5, SEP2, AT5G26840, AT5G26622, AT5G62770, OFP6, PAP2, AT3G03680, AT4G30250, AT4G35750, AT5G51795, AT3G18410,
AT3G36659, AT2G45460, PUP15, ARL1, AT4G14190, PIN4, ckl12, AT2G38480, WRKY57, LARP1a, AT3G26147, PDX2, AT1G05135, AT1G31780, PTAC13, AT1G79630, AT4G11450, GH9B13, ATMAP4K ALPHA1, AT1G73750, LTPG1, AT5G38720, SAP7, HCEF1, AT2G23100,
AT2G18540, XSP1, AT5G60680, AT3G15910, DND1, AT2G36360, STP1, AT3G45680, LON1, SEF, AT2G22660, EXL2, AT5G02530, ERF2, HCF243, SULTR2;1, AT1G02960, AT4G17440, AT5G65040, AT1G02890, AtSPO22, AT1G10770, HB-3, AT3G20640, BRCA2(IV),
AT5G67540, AT5G16250, AT1G22600, C/VIF2, NIP7;1, AT5G66770, AT5G19090, CHC1, SPL8, AT1G34640, KNAT7, AT5G60750, ARR3, AT1G34315, NF-YB5, GLK2, AT2G02061, AT4G34265, STT3A, PMSR4, AT4G18670, AT2G24945, AT1G55590, AT4G25600, AT4G19240,
AT4G16530, AT4G18570, AT4G29590, HMGS, AT4G01410, AT4G24860, PP2-B11, AT2G47370, AT4G02300, PHOS32, PNM1, SLD2, RBL, SBTI1.1, AT3G10300, PAD1, WRKY65, AT1G08340, AT2G18245, AT1G33475, AT3G31440, PIP1;5, AT5G62820, SAP5, AT2G46220,
LGT9, NPX1, AT4G07496, HRD, WIN1, ABCG26, AT1G63980, AT3G20015, AT4G13100, AT3G18060, AT3G05170, CSP41A, PDS1, AT1G07380, AT5G17165, AT1G34150, ESC, AT2G41770, AGT2, AT4G10750, AT5G16740, AT1G62981, AT2G20230, AT5G44760, AT3G13980,
EMB2654, BKI1, BAT1, AT5G46595, BBX15, AT3G51890, SOS5, AT1G80540, AT5G49440, PAKRP1, MAP70-1, AT5G18200, AT3G61670, AT2G46320, AT5G28894, EMB3131, CYP89A9, AT1G31990, OTS2, AT1G36070, AT5G66240, AT1G77370, PIP2E, PHT1;4, COL4,
UGT78D2, AT4G37900, AT5G32470, TPR4, PG2, AT2G40450, AT1G23040, TPPB, AT1G02965, AT4G00130, AT1G65950, MYB3R-4, AT1G09520, PTB1, AT1G32690, AT1G30921, AT3G16280, PCFS4, AT1G12050, AR401, AT4G28990, AT3G21020, AT2G37530, HAI1, AT1G03260,
AT4G22250, AT3G09890, AT4G23930, REF6, AT4G25585, AT3G56830, AT2G17850, EMB93, AT4G18900, NST-K1, AT2G16190, AT3G25950, AT5G07650, AT5G55070, AT3G16300, PRF5, IMD3, AT5G10650, NCED2, LBD37, SECE1, AT4G39050, AT5G26180, AT4G02360, TTG1,
MEE26, AT3G47670, AT2G29770, AT1G17640, PRF1, AT2G40765, AT3G14067, AT1G19960, CXIP2, GAMMA-TIP, AT3G19320, PID2, PIPK10, PTAC17, AT1G13360, NEK3, TAAC, EBP, AT1G68110, AT5G45640, AT3G08870, AT1G78210, AT5G67000, AT3G01450, CYP82C3,
AT3G09570, SAUR36, AT2G14760, AT1G29040, MSH7, MYB108, AT3G23940, AT4G39470, OVA6, UBP13, CLPP3, AT1G18560, AT3G29330, AT3G52760, MYC3, CSLD4, AKN2, AT2G41400, DOF4.7, GATL2, OPCL1, CRY1, AT4G38552, AT5G28673, AT1G72290,
AT4G39404, AT3G54510, MIR2111b, AT5G56520, TT4, MSI2, AT1G30720, AT4G28652, AT5G26830, PDE331, PLSP1, AT2G01480, AT3G19800, AT5G03345, AT4G38140, AT2G44090, AT5G37795, PMSR2, AT1G02060, AT2G46730, CLPB3, NUP155, AT3G03140, CKX2, MBD7,
EXPA8, AT4G17800, AT1G29951, AT1G56020, DIR6, AT5G08780, SCL8, AT1G04420, AT2G24600, FTRA2, AT2G42990, AT5G55855, AT5G11940, MIR172b, AT5G20200, TRS120, AT3G60270, AT4G27870, AT5G44060, AT3G22968, AT2G05810, AT3G42060, AT3G17090, HSPRO2, ABCG31,
AT1G59910, FLA17, AT5G49840, ARGOS, AT4G19390, AT5G55040, AT3G61020, AT5G52050, AT4G06550, EMB1923, AT2G28080, AT2G35040, AT4G33970, AT1G07473, AT1G34200, AT2G02590, PyrD, AT3G20395, AT1G14730, AT1G63830, 4CL1, AT4G17975, AT3G24542, LSP1, AT5G24165,
ATPI4K ALPHA, ENODL7, AT4G39590, IPT3, MKS1, COAD, AT3G02420, AT2G01210, AT5G04960, SUS2, TIC55-II, AT1G68710, AT1G71480, PHOS34, AT4G14820, AT1G05770, ROP9, FBH4, ATHB13, AT4G03890, MSH6, AT1G66480, STY2, PFA-DSP4, AT1G14890,
SNF7.1, HYR1, ZFP2, sks5, AT4G05150, AT3G16510, AT5G65360, SRC2, AT1G31660, CR88, CYP76G1, AT4G37690, AT1G74790, AT2G22590, CYP706A7, WRKY24, ALKBH2, AT1G09320, APE1, AGC2-1, VFB1, KUP11, AT3G13760, INT2, AT2G25450,
CYP94B1, AT1G62790, WRKY38, AT3G22072, AT3G52440, NAT7, AT5G40460, MRH6, DREB26, NIMIN1, PSBW, CSN6A, AT5G08540, PAD4, AT2G34655, AT3G16990, MYB80, AT4G22830, AT3G05570, PSBP-1, ABCG8, AT1G27710, RS2Z32, AT1G28390, HAT22,
AT1G21560, AT3G10720, TRM10, AT1G11265, AT1G67792, AT1G19970, AT3G61800, ATLP-1, ACC1, EDA3, AT3G13670, MTM2, AT3G46990, AT4G19820, CKX3, AT1G15830, TT12, KNAT3, AT4G15650, CYCD5;1, AILP1, LBD18, AT2G15300, AT5G06110, GATL7,
AT5G42250, AT5G26730, P5CS1, OMR1, AT1G72460, AT2G37980, AT1G11220, JLO, PSAL, AT5G40150, ENODL16, AT3G16175, PERK14, AT2G32350, AT5G17540, LHCA2, AT3G49140, AT4G22066, AT1G11850, FLA11, AT3G44150, AT1G49650, AT4G16070, AT5G02570, HOG1,
AT5G14011, AT3G03550, AT4G16790, AT4G38760, AT1G75200, CDC48C, AT1G68238, AT3G59890, U11/U12-31K, AT4G29650, AT2G43260, AT1G17744, AT1G22610, AT5G59170, GDU3, CIA2, AT1G44191, CHR11, LSU2, AT1G32570, AT2G21180, FHY1, AT4G38150, UGT89B1, BBX19,
AT1G32950, AT4G00905, AT5G22180, AT3G54270, AT5G28300, AT1G75000, AT2G38070, PTP1, AT2G33680, AT4G37280, AT2G35390, TCP9, AT2G43120, AT5G62280, EMB1865, BBX32, AT1G27285, OFP7, AT1G32890, GAMT2, AT4G05400, APG1, MAKR3, AT5G43100, Phox4,
AT5G62623, AT2G43310, AT4G13370, AT3G22121, GRP2, AT3G43270, SIEL, AT1G03440, AT5G11990, AT4G07520, AT3G25590, AT4G01650, AT5G12930, AT3G44326, NUDX25, SLD1, AT5G04000, AT4G21700, AT2G16710, AT5G58300, CYP89A3, AT3G13700, SUVR2, AT5G66070, AT5G40720,
ATL9, BLH4, AT1G62160, UGT78D3, AE7, AT1G29640, PSBO2, AT4G09160, SIP1, AT1G61770, emb2731, SWI3C, SFC, AT2G40820, AT5G55060, RGA1, AT5G66815, MUG3, NDPK2, IQD23, PLP9, DUF2, IAA13, AT3G10820, RBL14,
AT2G26455, GPT1, AT3G62140, AT3G23245, CB5-C, AP2, AT1G71730, ADC1, AT3G50390, AT5G09430, AT4G34910, FIP1, RBL10, AT2G17860, AT5G28615, AT4G26600, SCO3, AT4G35070, BXL3, AT1G53370, AT4G20290, CLV1, AT3G24600, AT1G03687, AT2G41750,
ERF7, AT1G70000, OPT1, SQE3, AT5G55893, ZIP11, RLP45, scpl48, AT5G23930, AT2G22900, XTH29, FRO3, OFP1, WRKY26, GEA6, AT2G17030, RPSAb, SAUR21, AT1G27060, HB22, AT5G14920, AT3G04050, PHB3, ABO5, AT2G21385,
AT5G61412, PERK3, WRKY27, MLO13, AT1G07280, ATR1, AT4G09170, HSA32, AT3G26580, AT5G49700, AT5G24580, SDH4, AT3G13225, CDKC2, AT1G30800, TAT3, AT1G79020, AT1G47271, AT2G32415, ATAF1, DG1, AT4G37250, P5CS2, AT5G48530, AT3G17720,
KRP6, AT5G61530, AT1G02360, MAP70-5, AT2G42290, AT5G10770, PDE334, AT5G47980, CBL10, AT1G61920, AT3G06410, AT3G54290, AT1G62840, AT2G32170, STP12, TIM50, AT4G38090, ARR4, AT3G61340, AT4G15260, NOA1, MCM4, AT3G06780, AT2G37660, AT4G26550,
ATXR2, AGO1, HB32, AT4G19400, AT2G43140, BZR1, AT3G11964, NDT1, AT4G31000, TLP-3, HB27, AT2G47680, AT3G13740, EMB2421, AT5G06380, AT4G37130, AT4G27530, AT5G44260, AT2G17880, AT1G14345, AT4G04393, AT1G01910, AT1G19140, PPR336, AT2G12646,
PUB9, AT5G22340, AT4G29640, AT5G02890, PAP9, IDD11, AT5G62210, AT4G15885, AT2G23070, AT1G66900, AT2G38090, KAT3, AT5G02590, AK-HSDH II, AT5G62720, AT1G22570, ABCG4, MYB12, AT1G71280, AT3G01730, AT5G25550, cPT4, AT3G60897, AT1G52600, PYL7,
AT5G27690, AT3G55430, BBX14, AT5G65570, AT4G06571, AT3G49350, AT5G66740, AT1G76800, TTA1, AT5G61180, HKL3, AT4G08695, AT4G01200, AT3G59640, TBL45, MED22B, LSH2, AT5G17670, AT1G75590, AT5G11570, AT5G42420, PERK8, AT5G23850, DEG15, AT3G32036,
TT8, RAD23C, TPR15, NIC2, AT2G05812, CFIM-25, AT5G43190, AT3G22810, AT3G49490, AT1G44890, AT1G74330, AT1G04930, AT4G12000, AT5G52660, AT1G03730, CRK26, GIL1, SGR9, AT3G22970, AT1G12380, AT1G09010, ATL4, UBP18, SULTR3;2, NSP5,
AT2G06000, ABI5, HB-7, STY8, AT3G52610, LTI65, AT1G17345, WAVH1, AT2G01023, AT3G25240, AT5G24570, AT4G39952, AT1G49750, NUDX23, ACD11, MYB4, AT3G07565, AT5G38300, IBR10, AT2G37370, TOC159, EDL3, PERK1, AT5G19580, WRKY6,
AT2G45610, AT4G16670, AT2G46930, SKIP16, AT1G19650, JAZ6, NPH4, OPT5, DDF1, AT5G56140, ATERDJ2A, AT1G33860, RBL1, PLT2, AT1G31690, AT1G49580, AT3G28720, AT2G02570, AT5G59970, AT5G64090, IAA19, UBC32, AT4G01210, AT3G17830, AtCaN2,
EGL3, AT3G01850, AT1G28630, AT5G50860, AT3G45230, AT1G65760, AT3G58610, AT5G02970, PFC1, AT5G38370, AT5G22850, AT1G51310, AT4G29570, AT1G51580, BEH3, POR C, SK13, NRPA2, ICL, AT1G65070, ASHR2, ANT1, AT1G14230, TCP8, AT4G26480,
AT2G37310, AT5G16350, AT5G60070, AT2G01080, AT1G03280, ALS3, AT5G67350, AT4G33940, HXK3, AT1G76630, MAPKKK17, BZIP25, AT2G37400, MC2, DCI1, AT3G54390, WRKY15, AT5G59210, AT3G49560, AT4G15030, DCL3, AT1G17520, AT1G34750, AT1G02550, DAA1,
AT1G35560, CRK27, AT1G12800, AT4G13010, AT3G24070, EXPB1, CYP71B7, ZCF125, GATA16, AKINBETA1, GL3, ERL1, DGK1, DIC2, AT3G61160, FLA8, AT1G14810, BGAL14, AT5G21110, AT3G47410, NRT1.6, AT4G27250, AT3G01085, AT3G52860, TET12,
AT1G64430, SGR5, TAF4B, AT1G21520, PMH1, AT3G42837, AT4G36660, AT5G51150, LSH1, NUC, AT5G52380, AT1G61255, ROPGEF1, SYP122, AT3G22490, AT4G11230, LARP6c, AT2G32600, ABCG19, AT1G80950, AT3G44950, MRL1, HSF4, AT5G41750, AT3G23750,
AT5G47090, AT5G04010, CYP86A2, EMB3143, LIL3:1, AT3G52105, PLAT1, AT4G39955, BAC2, ATB' ALPHA, PAB5, AT4G24231, AT4G16500, RABA1g, CLE5, IPMI2, AT1G36940, AT5G27920, ICME-LIKE1, AT4G31890, AT5G42140, AT1G33330, AT5G48590, MC9, XBAT33,
FTRA1, AT3G62810, AT1G25400, AT1G01500, AT2G29970, J20, AT3G07340, NPR1, AT4G08850, AT4G12050, AT2G18480, AT5G60840, AT4G25320, AT5G15060, AT1G02700, AT1G52200, MEE12, AT1G35430, AT5G13760, AT5G05820, AT1G52750, AT2G24020, MS5, AT3G62370, AT3G30748,
AT4G02340, AT3G58630, AT1G70620, CPSF160, AT4G01730, MIOX2, AT5G20225, MPPBETA, AT5G14110, AT1G29790, AT1G34010, CYCD2;1, AT5G44170, PGM, AT1G54590, RSR4, CIPK22, EDA9, SCA3, LON3, THA2, AT4G27240, AT3G53600, MIZ1, AT5G04050,
AT5G02430, GAE6, RBP45A, ARF16, AT4G14740, AT2G46995, AT1G13670, AT5G11350, AT1G67328, PP2A-2, EBS5, BPC5, AT2G15440, PERK12, CAT6, AT2G34970, AT4G02720, LSH7, AT3G55780, AT4G13580, RTL3, AT1G71710, ABCB2, AT5G14900, CPK16,
AT2G48030, ADC2, AGL93, AT5G50780, AT2G42770, AT5G39020, GSTU12, KEA2, SK32, AT1G32760, WRKY14, AT3G55350, AT4G32020, RBL12, AGL62, AT4G22990, PARVUS, UGT72B3, PIF3, ChiC, LPPbeta, RAPTOR1, NOXY2, AT3G22070, AT2G12060,
AT3G20557, AT1G27930, AT2G45600, AT3G61490, AT2G47250, AT4G25890, GDU1, FCA, AT3G19480, MTO2, AT2G06840, AT1G67460, INDH, PAO3, PIP2A, AT1G08735, MAP18, UNE1, AT5G55050, AT5G48360, AT5G40140, AT1G75900, ATH9, AT1G78640, AT2G41810,
AT1G19380, FLU, AAP8, AT3G05220, AT1G70750, AT4G21437, COL5, PLDP2, AT1G33420, AT1G73050, AT1G21695, AT1G76920, AT5G18180, AT3G57220, TBL41, AT1G04280, TRM8, AT3G51210, AT1G17620, GLIP5, GXMT1, AT1G80230, WRKY58, AT4G03460, AT2G18620,
AT2G44530, AT5G13890, AT1G20070, GLT1, DRNL, AT4G37432, AT3G06390, AHL22, AT4G34950, AT2G46900, AT5G58530, AT5G41380, GATA3, AT1G74150, AT1G10640, NDL1, VPS35C, HMGA, AT3G29644, BSK9, AT5G51590, AT5G26330, AT5G20060, PR5, AT1G63480,
DHNAT2, AT4G39790, AT5G55180, AT1G35420, AT5G06210, AT2G24330, XTH24, CalS7, WAT1, IQD19, AT2G43480, AT1G11930, AT1G30730, CHX25, AT3G43110, PHT4;3, IRE, AT4G17915, IQD26, AT2G42150, AT2G05680, AT4G40070, AT2G44870, AT1G70150, AT2G33000,
pPLAIIIbeta, LRP1, AT5G58900, AT3G60910, AT5G11880, UNE17, GS1, AT5G13090, AT2G23540, VCR, UBA1A, AT5G35660, AT1G25550, IQD25, AT1G47610, GLDH, SAG21, AT2G30550, AT1G28530, AT1G42480, AT1G03830, CSP3, CYP98A9, AT3G10986, BON2,
ABCG32, BIM1, PAL2, AT4G24970, AT3G27130, AT1G15400, AT1G09750, AT1G01453, AT2G46940, AT5G43020, AT5G11850, AT3G55390, TCP11, AT5G14850, AT1G62422, AT3G28270, GPT, HB25, RBP45B, AT3G23460, AT3G25577, AT1G71780, FLA2, PDC2, CYP709B2,
ORC6, ADSS, BAP2, MRL7, AT3G09180, CHX20, RALFL22, CPD, AT2G01810, TFL2, AT2G34355, AT1G14910, AT4G38120, AT5G04690, PGSIP7, LEC2, AT1G64500, DRS1, MKK9, AT5G63380, WRKY7, AT1G79915, NDL3, CPK13, TIF3H1,
AT3G18560, AT3G21710, PHOT1, SDR4, NAC015, AT2G45920, AT4G37660, AT3G10035, STL2P, AT5G27410, OHP2, AT1G64450, PERK9, AT4G24320, AT3G18950, AT1G78230, AT1G51350, ATHM2, ROS3, STP11, AT3G43660, CW9, AT3G61870, ELC, CXE12,
AT5G66810, AT1G02660, AT3G11420, PLIM2c, AT4G23530, AT1G53760, MTO1, bHLH093, AT1G56140, AT4G12950, DET2, TEL2, AT2G30300, AT5G18790, AT5G19540, AT1G69950, AT1G26450, AT5G46910, APL, GLP10, AT4G29240, AT3G18145, ACBP5, AT1G73875, AT5G20110,
AT2G42350, FP3, PLP8, PUB19, AT1G06002, AT5G57535, LEJ2, AT5G12010, ALDH2C4, AT5G64640, AT4G37380, PEX5, AT3G60320, AT2G20030, AT4G29780, SUC2, CIB22, OPR3, TRM21, ADS1, AT3G54630, AT5G23390, AT1G53080, PUP6, UGT73B3,
AT4G19430, RAB28, AT1G72100, AT1G64530, AT3G17100, ORP3B, PUM21, CIPK7, AT1G62240, AT1G71170, COX10, EIR1, ATS3, AT4G02820, HHP3, AT2G28810, CAX11, AKR4C11, HSP23.6-MITO, MIRO2, AT2G20050, AT4G20920, AT1G37867, AT1G19320, UGT85A7,
SUC9, CYP97B3, TPX1, CYP81D5, UNE10, BTS, AT3G48950, AT2G35900, CUE1, AT1G76600, AT2G46915, HDR, AT3G07460, AT2G42760, AT1G01810, AT3G14480, AT3G26610, AT1G35400, AT1G79420, UGT73C7, AT4G07950, AT4G10950, AT5G67411, AT2G44940, AT4G00030,
AT1G21680, AT4G22240, AT1G23037, AT1G30795, AT5G65620, AT1G05930, PP2-B1, AT5G44570, AT5G47455, AT5G34854, EMB2730, AT1G20490, SHW1, DI21, AT1G48280, PYRB, AT2G41225, AT1G16445, AT1G80325, AT2G12930, NET3A, AT4G38825, AT4G14730, TMN1, WRKY2,
AT5G50410, MRH2, HEC1, AT1G53640, PREP1, AT2G13440, PBD2, AT4G02100, AT1G28395, AT1G71140, UGE2, ATZW10, CBF4, AT5G62930, CKX4, AT1G53610, HSL2, GAI, AT2G21380, AT1G12630, AT3G22440, AT1G18900, XLG2, AT3G15010, AT2G39870,
AT2G13550, AT4G00890, NAM, AT1G21327, AT2G18400, AT4G31020, AT1G63850, CSDP1, AT1G11940, AT1G75890, AT1G27090, CRK5, AT2G28920, AT1G34020, AT5G22310, YLS8, AT1G02391, AT5G65400, HON5, ABCB29, AT2G19610, AT2G24340, AIF1, GATL6, UMAMIT1,
AT1G20110, AT1G33250, PYD4, IAMT1, AT5G53800, RPS17, AT2G44735, AT5G59070, XK-2, AT2G38100, AT3G42860, PPCK1, AT3G18360, AT1G48960, PK3, AT5G39000, TPLATE, EMB2219, PG1, AT1G80450, MSL6, WOX8, MYB34, VIK, AT3G21380,
AT1G01180, LAC10, AT1G22180, AT3G01490, UMAMIT43-psi, AT5G01215, RAB18, AAT, AT3G12130, AT5G10700, TRM11, AT3G60260, AT5G10130, AT2G34510, AT1G11380, AT2G44630, AT5G49435, ADF5, ORP1C, AT2G35540, AT5G38990, AT5G37383, AT3G59068, mtLPD2, SUVH2,
AT4G22030, SRP3, AT5G50840, PAM68, CHR40, AT5G11242, PnsB1, AT3G02065, NBP35, EXP3, WRI4, AT3G53430, AT5G55600, AT4G14720, AT4G10650, AT5G58680, AT5G11000, AT5G46430, BAP1, AT3G10130, EGY3, AT4G17310, AT5G03020, MIR168a, AT1G19110,
LOX5, AT5G45180, HB5, AT3G56140, ZFP6, AT3G07310, AT3G19010, AT5G66090, AT1G75550, SIK1, GRF2, AT5G01210, AT2G03240, AT3G26750, iqd21, TMM, Tic20-II, AT2G28390, AT1G18280, CCS, AT5G62580, PE11, AT3G29776, VAT1, AT5G64230
